regulation of endocytosis (GO:0030100)
Caenorhabditis elegans, WormEnrichr library GO Biological Process GeneRIF Predicted zscore

Set type: genes predicted for the term from their co-expression with genes already linked to it

Genes (200):
C02B10.3, spv-1, unc-2, unc-13, kin-29, ctbp-1, F26F12.3, cfi-1, egl-19, unc-115, dsh-1, ttx-1, rhgf-1, F11D5.1, sup-12, zfh-2, sem-4, egl-44, unc-10, unc-64, H11E01.3, ZK287.1, cdka-1, W06H8.6, magi-1,
ephx-1, gpb-1, unc-14, C05E11.3, mpz-1, zfp-1, unc-1, olrn-1, toca-1, mig-39, dyc-1, hlh-30, unc-103, F38B6.6, rig-3, F43B10.1, B0198.3, attf-4, Y43F8C.3, W03G11.4, mab-31, klc-2, cest-19, nlr-1, unc-9,
fmil-1, apl-1, bug-1, dep-1, sek-1, nhx-4, daf-19, lin-14, unc-73, tax-6, pmk-3, unc-36, ncam-1, toe-4, T13H5.1, nrx-1, nhr-1, clip-1, pes-4, atgp-1, miz-1, syd-9, jph-1, F57A8.1, rgs-6,
sad-1, snf-1, frm-3, soc-2, T28D6.4, rrc-1, gid-2, F33G12.6, rbf-1, slo-1, tmem-184, gfrl-1, nhr-3, inx-1, lin-59, unc-83, nep-21, dlk-1, F14B8.5, unc-18, unc-44, R03H10.2, C11E4.6, max-1, unc-108,
F28E10.1, Y64G10A.7, sma-9, bam-2, fbxl-1, ftt-2, cnb-1, F10G8.8, syg-1, M02E1.1, ttbk-7, unc-43, magu-2, unc-51, ccb-1, K05F1.6, R04E5.8, zag-1, camt-1, ndrr-2, sdpn-1, lron-3, unc-16, C34F6.10, mig-10,
smp-1, aex-3, spc-1, R05G6.10, ldb-1, syd-1, lin-17, daf-3, hda-4, ZK265.7, jip-1, ptp-1, F28C1.3, jmjd-3.1, C35E7.4, jnk-1, egl-30, exc-7, unc-70, vab-3, Y54G2A.26, frm-7, ptp-3, K09F5.6, abts-3,
K02A6.3, F47G4.4, mapk-15, lrch-1, unc-79, nhr-49, plc-1, hlb-1, cpna-5, acy-1, H10E21.5, C29H12.6, hif-1, scd-1, pry-1, dyn-1, T14B1.1, rgl-1, efn-2, gbb-1, dnbp-1, plx-2, let-526, F10E7.9, grk-1,
R07G3.8, dlg-1, ddr-2, vhp-1, kin-2, gpcp-1, fln-2, tpa-1, exc-5, ZC443.3, lgc-39, unc-53, ttyh-1, egl-8, daf-5, T19C3.4, F42C5.9, madd-2, pitp-1, jac-1, rig-1, sup-37, F54E4.3, shn-1, F32B5.7
